Organism: Mus musculus
Source: miEAA, GO Annotations indirect mature

microRNAs (4):
- mmu-miR-3087-3p
- mmu-miR-3470b
- mmu-miR-484
- mmu-miR-5123

microRNA set: regulation of G1 to G0 transition (GO:1903450)
